# Triangular-shaped open mouth

Organism: Homo sapiens
Source: Human Phenotype Ontology gene annotations

A facial appearance characterized by a permanently or nearly permanently opened mouth, in which the upper lip is tented in a way that the opened mouth has the appearance of a triangle.

Genes with this phenotype in their diseases (3):
- INPP5E (inositol polyphosphate-5-phosphatase E): Joubert syndrome 1 (OMIM:213300)
- RNU4-2 (RNA, U4 small nuclear 2): neurodevelopmental disorder with hypotonia, brain anomalies, distinctive facies, and absent language (OMIM:620851, 1/40)
- SNRPN (small nuclear ribonucleoprotein polypeptide N): Prader-Willi syndrome due to translocation (ORPHA:177907, occasional)

Identifier: HP:0200096
Parent terms: is a Open mouth; is a Triangular mouth
